CETYLPYRIDINIUM BROMIDE
Homo sapiens, DGIdb

Targets (13):
- FEN1 (flap structure-specific endonuclease 1): DTC
- IDH1 (isocitrate dehydrogenase (NADP(+)) 1): DTC
- ATG4B (autophagy related 4B cysteine peptidase): DTC
- RORC (RAR related orphan receptor C): DTC
- PLA2G1B (phospholipase A2 group IB): DTC
- NFE2L2 (NFE2 like bZIP transcription factor 2): DTC
- RACGAP1 (Rac GTPase activating protein 1): DTC
- AR (androgen receptor): DTC
- HTT (huntingtin): DTC
- RAD52 (RAD52 DNA repair protein): DTC
- GLP1R (glucagon like peptide 1 receptor): DTC
- USP1 (ubiquitin specific peptidase 1): DTC
- HSP90AA1 (heat shock protein 90 alpha family class A member 1): DTC
